Organism: Homo sapiens
Source: Human Phenotype Ontology gene annotations

Genes with this phenotype in their diseases (2):
- EXT1 (exostosin glycosyltransferase 1): Multiple osteochondromas (ORPHA:321, occasional)
- EXT2 (exostosin glycosyltransferase 2): Multiple osteochondromas (ORPHA:321, occasional)

Phenotype: Tendon pain
An unpleasant sensation characterized by physical discomfort (such as pricking, throbbing, or aching) localized to a tendon.
Identifier: HP:0032510
Parent terms: is a Pain
